monosaccharide binding
Pseudomonas aeruginosa PAO1, Gene Ontology annotations

Binding to a monosaccharide. Monosaccharides are the simplest carbohydrates; they are polyhydroxy aldehydes H[CH(OH)]nC(=O)H or polyhydroxy ketones H[CHOH]nC(=O)[CHOH]mH with three or more carbon atoms. They form the constitutional repeating units of oligo- and polysaccharides.

Identifier: GO:0048029
Parent terms: is a carbohydrate binding; is a small molecule binding
Child terms with annotated genes: D-glucose binding (1); L-ascorbic acid binding (2); rhamnose binding (1)
Aspect: molecular function
Evidence codes: IBA biological aspect of ancestor

Genes annotated directly (2):
- rbsB (ribose ABC transporter substrate-binding protein): enables, IBA
- pgi (glucose-6-phosphate isomerase): enables, IBA

Further genes annotated to more specific terms (4):
glk, PA0310, PA4515, wbpZ
